Organism: Homo sapiens
Source: miEAA, miRTarBase mature

microRNAs (2):
hsa-miR-494-3p hsa-miR-335-5p

microRNA set: DCAF4L2
